Organism: Mus musculus
Source: RegNetwork

Targets (50):
- Abca1 (ATP-binding cassette, sub-family A member 1)
- Abca12 (ATP-binding cassette, sub-family A member 12)
- Abcg5 (ATP binding cassette subfamily G member 5)
- Abcg8 (ATP binding cassette subfamily G member 8)
- Aqp1 (aquaporin 1)
- Cyp7a1 (cytochrome P450, family 7, subfamily a, polypeptide 1)
- Elovl5 (ELOVL fatty acid elongase 5)
- Esr2 (estrogen receptor 2 (beta))
- Esrrb (estrogen related receptor, beta)
- Esrrg (estrogen-related receptor gamma)
- Fasn (fatty acid synthase)
- Hnf4a (hepatic nuclear factor 4, alpha)
- Insig1 (insulin induced gene 1)
- Med1 (mediator complex subunit 1)
- Ncor1 (nuclear receptor co-repressor 1)
- Nr0b1 (nuclear receptor subfamily 0, group B, member 1)
- Nr0b2 (nuclear receptor subfamily 0, group B, member 2)
- Nr1d1 (nuclear receptor subfamily 1, group D, member 1)
- Nr1d2 (nuclear receptor subfamily 1, group D, member 2)
- Nr1h4 (nuclear receptor subfamily 1, group H, member 4)
- Nr1i2 (nuclear receptor subfamily 1, group I, member 2)
- Nr1i3 (nuclear receptor subfamily 1, group I, member 3)
- Nr2c2ap (nuclear receptor 2C2-associated protein)
- Nr2e1 (nuclear receptor subfamily 2, group E, member 1)
- Nr2f6 (nuclear receptor subfamily 2, group F, member 6)
- Nr4a1 (nuclear receptor subfamily 4, group A, member 1)
- Nr4a2 (nuclear receptor subfamily 4, group A, member 2)
- Nr5a1 (nuclear receptor subfamily 5, group A, member 1)
- Nr5a2 (nuclear receptor subfamily 5, group A, member 2)
- Nrbf2 (nuclear receptor binding factor 2)
- Pomc (pro-opiomelanocortin-alpha)
- Ppard (peroxisome proliferator activator receptor delta)
- Pparg (peroxisome proliferator activated receptor gamma)
- Ppargc1a (peroxisome proliferative activated receptor, gamma, coactivator 1 alpha)
- Ppargc1b (peroxisome proliferative activated receptor, gamma, coactivator 1 beta)
- Rarg (retinoic acid receptor, gamma)
- Rdh5 (retinol dehydrogenase 5)
- Rorc (RAR-related orphan receptor gamma)
- Rxra (retinoid X receptor alpha)
- Rxrb (retinoid X receptor beta)
- Rxrg (retinoid X receptor gamma)
- Sirt1 (sirtuin 1)
- Slc2a4 (solute carrier family 2 (facilitated glucose transporter), member 4)
- Srebf2 (sterol regulatory element binding factor 2)
- Thrb (thyroid hormone receptor beta)
- Tlr4 (toll-like receptor 4)
- Ubc (ubiquitin C)
- Vdr (vitamin D (1,25-dihydroxyvitamin D3) receptor)
- Vegfa (vascular endothelial growth factor A)
- Zfp111 (zinc finger protein 111)

Regulator: Nr1h3 (nuclear receptor subfamily 1, group H, member 3)
